GO term: cytoskeletal motor activity
Species: Pseudomonas aeruginosa PAO1
Database: Gene Ontology annotations
Description: Generation of force resulting in movement, for example along a microfilament or microtubule, or in torque resulting in membrane scission or rotation of a flagellum. The energy required is obtained either from the hydrolysis of a nucleoside triphosphate or by an electrochemical proton gradient (proton-motive force).
Identifier: GO:0003774
Parent terms: is a molecular_function
Aspect: molecular function
Evidence codes: IEA electronic annotation

Genes annotated directly: enables, IEA (7):
- flgH (flagellar basal body L-ring protein)
- fliE (flagellar hook-basal body complex protein FliE)
- fliF (flagellar MS-ring protein)
- fliG (flagellar motor switch protein FliG)
- fliJ (flagellar biosynthesis chaperone)
- fliM (flagellar motor switch protein FliM)
- fliN (flagellar motor switch protein FliN)
